Organism: Homo sapiens
Source: Harmonizome dataset Reactome Pathways 2024
Set type: pathway
Association: protein-pathway associations from curated pathways
Measurement: association by literature curation

Genes (200):
ACIN1, ADD1, ADRM1, AKT1, AKT2, AKT3, APAF1, APC, APIP, APPL1, ARHGAP10, AVEN, BAD, BAK1, BAX, BBC3, BCAP31, BCL2, BCL2L1, BCL2L11, BID, BIRC2, BIRC3, BMF, BMX,
C1QBP, CARD8, CASP1, CASP3, CASP4, CASP5, CASP6, CASP7, CASP8, CASP9, CD14, CDC37, CDH1, CDKN2A, CFLAR, CHMP2A, CHMP2B, CHMP3, CHMP4A, CHMP4B, CHMP4C, CHMP6, CHMP7, CLSPN, CTNNB1,
CYCS, DAPK1, DAPK2, DAPK3, DBNL, DCC, DFFA, DFFB, DIABLO, DNM1L, DSG1, DSG2, DSG3, DSP, DYNLL1, DYNLL2, E2F1, ELANE, FADD, FAS, FASLG, FLOT1, FLOT2, FNTA, GAS2,
GNL3, GSDMD, GSDME, GSN, GZMB, H1-0, H1-1, H1-2, H1-3, H1-4, H1-5, HMGB1, HMGB2, HSP90AA1, IL18, IL1A, IL1B, IRF1, IRF2, ITCH, KPNA1, KPNB1, LMNA, LMNB1, LY96,
MAGED1, MAPK1, MAPK3, MAPK8, MAPT, MLKL, NMT1, OCLN, OGT, OMA1, OPA1, PAK2, PDCD6IP, PELI1, PKP1, PLEC, PMAIP1, PPP1R13B, PPP3CC, PPP3R1, PRKCD, PRKCQ, PRKN, PSMA1, PSMA2,
PSMA3, PSMA4, PSMA5, PSMA6, PSMA7, PSMB1, PSMB2, PSMB3, PSMB4, PSMB5, PSMB6, PSMB7, PSMC1, PSMC2, PSMC3, PSMC4, PSMC5, PSMC6, PSMD1, PSMD11, PSMD12, PSMD13, PSMD14, PSMD2, PSMD3,
PSMD6, PSMD7, PSMD8, PTK2, RIPK1, RIPK3, ROCK1, RPS27A, RRM1, SATB1, SDCBP, SEM1, SEPTIN4, SFN, SPTAN1, STAT3, STK24, STK26, STUB1, TFDP1, TFDP2, TICAM1, TICAM2, TJP1, TJP2,
TLR4, TNFRSF10A, TNFRSF10B, TNFSF10, TP53, TP53BP2, TP63, TP73, TRADD, TRAF2, UACA, UBA52, UBB, UBC, UBE2L3, UNC5A, UNC5B, VIM, XIAP, YWHAB, YWHAE, YWHAG, YWHAH, YWHAQ, YWHAZ

Gene list: Programmed Cell Death
A process which begins when a cell receives an internal or external signal and activates a series of biochemical events (signaling pathway). The process ends with the death of the cell. (Gene Ontology, GO_0012501)
Link: https://reactome.org/PathwayBrowser/#/R-HSA-5357801
